PLK5 IDG kinase ARCHS4 coexpression
Homo sapiens, Enrichr library ARCHS4 IDG Coexp

Set type: genes whose expression correlates most with the named gene across public RNA-seq samples
Resource: http://amp.pharm.mssm.edu/archs4

Genes (299):
OLFM1, SOCS5P4, NSG2, RP11-6C10.1, RPL21P123, SCAMP5, AC096649.1, NDRG4, DUSP8, SLC12A5, DNAJC6, CYP4X1, RASGRF1, RP11-295K3.1, AGAP2, MTURN, ZBTB18, GDI1, NAP1L2, GPRC5B, VSNL1, VAMP2, MTSS2, IQSEC3, KCNT1,
ZNF581, SRRM4, PLEKHB1, ADGRB2, ADM, SEPTIN5, RBBP5, ARLN, RIMS3, SYT1, SRCIN1, SLC23A2, PKD1, PAIP1P1, XKR7, APLP1, COX20P2, ABCC10, TMEM59L, SULT4A1, SLC6A7, CLCP1, LSAMP, PACSIN1, TEX29,
MT-ND3, NTM, KRT8P2, CLCN4, SNPH, NPTX1, CPLX2, FER1L6, NAPB, CAMKK2, TAFA5, CLSTN1, RTN3P1, APBA2, TMEM63C, CAMK2B, DAB2IP, CKMT1B, COPRS, SYN2, MTHFR, SLC6A1, ARHGEF25, MAPK4, GARNL3,
CABP1, CADM3, BRSK1, SHISA7, STX1B, SCN1B, NXPH3, RP11-384C12.1, SYN1, PAQR6, RP11-478C6.4, TPPP, SYT2, LMTK3, ACTR1A, GRM4, FEZ1, MTND2P31, TCEAL2, DYNC1I1, TMEM130, HNRNPDL, ENPP7P2, BSN, WASH6P,
UBE2QL1, MINAR2, EIF2AK4, SV2A, NACAD, SBK1, CCK, CNTNAP1, ASPNAT, HPCAL4, JMJD8, MAP1A, ATP2B3, CYP26A1, KCNA1, TUBB4A, PPP2R2C, POTEJ, ARK2C, EIF5A2P1, ATP2B2, SLC6A11, RP13-1056D16.2, TMEM178A, PSD2,
HORMAD2, RGS11, ADGRL1, SEPTIN4, SH3GL2, MBD2, CEND1, BASP1, LGI3, CFAP221, HERC2P7, KLHL29, KCNJ9, CBLN1, SYNGR1, SCN2B, PHYHIP, CSMD2, RP1-144F13.4, LYNX1, ENO2, TIAM1, SLC17A7, SYNPR, NRXN2,
SYNJ1, SMG9, SV2B, NISCH, TTBK1, ANKRD30A, STXBP1, RPH3A, MAPK8IP3, JPH4, SOX3, JPH3, COX6B1P3, GRIN2C, CELSR3, MDGA1, ZNF726, C2CD4C, BRSK2, FAIM2, DTNB, PRR35, PRRT2, PDZD4, DNM1,
ELAVL3, BTF3L4P1, KCNC3, KIFC2, BEST2, HCN2, TEF, RP5-1187M17.10, LPCAT4, NCS1, PEBP1, SNAP25, AC093826.1, STMN3, SLC25A22, IFITM10, SNCB, LIPC, B4GAT1, MPP3, MAPK8IP1, CLIP3, RP11-93M12.1, CALM3, SPTBN4,
RNF103, LMTK1, SLC8A2, ANKRD24, ANO8, ATP1A3, WSCD2, KCNC2, PTGDS, KIF1A, DIRAS2, ATP1B2, CRTC1, TMEM70, RBFOX3, MCF2L, KNDC1, NDRG2, DLG2, PPFIA4, KLC2, GRIN1, PRSS48, FAM131B, GABBR1,
LRRC56, DLG4, TENM1, RP11-195C7.2, KIF12, PCDH10, KCNQ2, MAPK8IP2, HTR5A, PNMA8B, CHRD, SPTBN2, KIAA0513, CDH22, FAT2, KIF5C, CLSTN3, UPF3A, TMEM151B, GNAO1, RAB3A, BEND6, CPLX1, MAG, NCDN,
PPP2R5B, GABRA1, THRA, PCDHAC2, B4GALNT4, RUNDC3A, VSTM2L, KIF5A, CASKIN1, SLC22A17, KCNC1, ACAP3, AGAP3, GAS7, HCN4, MAPRE3, GABRD, MOAP1, OPCML, LYG1, UNC5A, CACNG7, ANKS1B, PRKAR1B, GABRA6,
GOLGA7B, RP11-107K17.2, VHL, B4GALNT1, AP2A2, ABCA2, SNAP91, CTNNA2, SLC6A17, ZIC1, JAKMIP3, NPTXR, PSD, MAPT, BTRC, SYP, CBLN3, GNL1, CA11, RAB6B, CALY, ADAM22, ATP6V1G2, ADAM11
